Organism: Homo sapiens
Source: DisGeNET, all sources
Class: Finding

Score 0.1 to 0.3 (181):
ABCC6, ARVCF, ATP7A, ATR, BCR, BRAF, C1R, C1S, CDC6, CENPE, COL1A1, COL1A2, COL2A1, COL3A1, COL5A1, COL5A2, COL9A1, COL9A2, COL9A3, COL11A1, COMP, COMT, CRKL, CTNND2, SLC26A2,
EFNB1, ELN, EXT1, EZH2, FBN1, FGD1, FGFR3, FLNA, FLNB, GP1BB, GTF2I, HNF4A, HOXD13, HRAS, KIF22, KRAS, LIG4, LIMK1, LMNA, LMX1B, NFIX, TONSL, NOTCH2, NOTCH3, NPR2,
NRAS, OCRL, ORC1, ORC4, P4HB, PAX2, PCNT, ENPP1, PEX6, PIK3CA, PIK3R1, PLOD1, MAPK1, PTCH1, PTEN, PTHLH, PTPN11, PYCR1, ALDH18A1, RAF1, RAP1A, RAP1B, RASA2, RBBP8, DPF2,
RFC2, RIT1, RMRP, RPS6KA3, RRAS, RREB1, RYR1, SKI, SLC6A8, SMARCA4, SMARCB1, SMARCC2, SMARCE1, SOS1, SOS2, SOX4, SOX11, STAT3, TBX1, HNF1B, TGFB2, TGFBR1, TGFBR2, TNXB, TRPS1,
HIRA, UBE3A, UFD1, KDM6A, CLIP2, KMT2D, GDF5, LZTR1, ARID1A, CDC45, CUL4B, EED, BAZ1B, SEMA5A, TRIP11, LONP1, ADAMTS2, GTF2IRD1, SEC24C, HDAC4, PTDSS1, CUL7, SEC24D, MED12, ABCC9,
TRAIP, SLC9A6, SEC23A, FBLN5, PLK4, SRCAP, PRDM5, B4GALT7, MRAS, CEP152, TAB2, EXOC6B, SATB2, OBSL1, TGDS, SUZ12, KAT6B, ORC6, SIN3A, TBL2, EFEMP2, GMNN, IFT52, ZDHHC9, NSUN2,
IFT122, CPAP, ARID1B, WDR35, WDR19, SMOC1, XYLT1, XYLT2, NSD1, UPF3B, DDRGK1, COL18A1, SLC2A10, CDT1, CCDC8, ATRIP, ANTXR1, PHF6, ZNF469, LOXL3, KLC4, GORAB, IFT43, C12orf57, CANT1,
B3GALT6, VPS37A, A2ML1, VPS13B, ARID2, JMJD1C

Disease: Joint hyperflexibility
UMLS: C3553764
